Organism: Homo sapiens
Source: Harmonizome dataset GO Biological Process Annotations
Set type: biological process
Association: gene-biological process associations from curated gene annotations
Measurement: association by literature curation

Genes (17):
PPCDC PAPSS2 PANK3 ACACB PPCS PAPSS1 ACOT7 SLC26A1 COASY DCAKD SLC35B2 ACACA PANK2 PANK4 SLC35B3 SLC26A2 PANK1

Gene set: ribonucleoside bisphosphate biosynthetic process
The chemical reactions and pathways resulting in the formation of a ribonucleoside bisphosphate, a compound consisting of a nucleobase linked to a ribose sugar esterified with one phosphate group attached to each of two different hydroxyl groups on the sugar. (Gene Ontology, GO_0034030)
Link: http://amigo.geneontology.org/amigo/term/GO:0034030
